GO term: regulation of transcription by RNA polymerase III
Species: Macaca mulatta
Database: Gene Ontology annotations
Description: Any process that modulates the frequency, rate or extent of transcription mediated by RNA ploymerase III.
Identifier: GO:0006359
Synonyms: regulation of transcription from Pol III promoter; regulation of transcription from RNA polymerase III promoter
Parent terms: is a regulation of DNA-templated transcription
Regulates: regulates transcription by RNA polymerase III
Child terms with annotated genes: negative regulation of transcription by RNA polymerase III (3); positive regulation of transcription by RNA polymerase III (18)
Aspect: biological process
Evidence codes: IEA electronic annotation

Genes annotated directly: involved in, IEA (4):
BRF2, ZNF76, ZNF143, DHX36

Further genes annotated to more specific terms (20):
- AR (androgen receptor)
- BAZ1B (bromodomain adjacent to zinc finger domain 1B)
- BDP1 (B double prime 1, subunit of RNA polymerase III transcription initiation factor IIIB)
- CHD8 (chromodomain helicase DNA binding protein 8)
- DDX21 (DExD-box helicase 21)
- DEK (DEK proto-oncogene)
- ELL (elongation factor for RNA polymerase II)
- ERCC6 (ERCC excision repair 6, chromatin remodeling factor)
- ICE1 (interactor of little elongation complex ELL subunit 1)
- ICE2 (interactor of little elongation complex ELL subunit 2)
- MAF1 (MAF1 negative regulator of RNA polymerase III)
- MTOR (mechanistic target of rapamycin kinase)
- MYBBP1A (MYB binding protein 1a)
- PRDX5 (peroxiredoxin 5)
- RPTOR (regulatory associated protein of MTOR complex 1)
- SETD5 (SET domain containing 5)
- SF3B1 (splicing factor 3b subunit 1)
- SMARCA5 (SWI/SNF related, matrix associated, actin dependent regulator of chromatin, subfamily a, member 5)
- TBP (TATA-box binding protein)
- ZC3H8 (zinc finger CCCH-type containing 8)
